Organism: Homo sapiens
Source: DisGeNET, all sources
Class: Disease or Syndrome

Score 0.3 or more (1):
TRPS1

Score below 0.1, mostly text-mined (5):
- PRSS1 (serine protease 1)
- RANBP2 (RAN binding protein 2)
- TRP-AGG2-5 (tRNA-Pro (anticodon AGG) 2-5)
- TRPC1 (transient receptor potential cation channel subfamily C member 1)
- TYRP1 (tyrosinase related protein 1)

Disease: Trichorhinophalangeal Syndrome, Type III
UMLS: C1860823
